PD218184
Homo sapiens, Probes & Drugs

Targets (6):
- ALDH1A1 (aldehyde dehydrogenase 1 family member A1): biochemical pActivity 4.55
- ALOX12 (arachidonate 12-lipoxygenase, 12S type): biochemical pActivity 5.0
- CA2 (carbonic anhydrase 2): biochemical pActivity 5.25
- FTL (ferritin light chain): biochemical pActivity 4.55
- LMNA (lamin A/C): biochemical pActivity 4.85
- TGR: biochemical pActivity 4.35
